Compounds and their targets, Probes & Drugs
Organism: Homo sapiens

L-702007: POL (biochemical pActivity 7.72)
RDEA-427: POL (biochemical pActivity 7.8)
UC-781: POL (biochemical pActivity 7.84); GAG-POL (inhibitor)
FMoc-Arg(Tos)-OH: POL (biochemical pActivity 7.85)
PD060266: POL (biochemical pActivity 7.91)
PT-307: POL (biochemical pActivity 8.0)
SDZ-PRI-053: POL (biochemical pActivity 8.02)
PD083502: POL (biochemical pActivity 8.04); CTSD (biochemical pActivity 7.22)
Skf 107457: POL (biochemical pActivity 8.07)
KNI-102: POL (biochemical pActivity 8.13)
PD004775: POL (biochemical pActivity 8.15)
PT-309: POL (biochemical pActivity 8.22)
PD208054: POL (biochemical pActivity 8.27; cellular pActivity 7.92)
PD005790: POL (biochemical pActivity 8.28)
TIVIRAPINE: POL (biochemical pActivity 8.29); GAG-POL (inhibitor)
VM-1500: POL (biochemical pActivity 8.35)
PD007254: POL (biochemical pActivity 8.4)
VRX-480773: POL (biochemical pActivity 8.4)
PALINAVIR: POL (biochemical pActivity 8.4); GAG-POL (modulator)
L-756423: POL (biochemical pActivity 8.46); GAG-POL (inhibitor)
PD004392: POL (biochemical pActivity 8.52)
PT-108: POL (biochemical pActivity 8.52)
GW-8248: POL (biochemical pActivity 8.61)
WAY-380838: POL (biochemical pActivity 8.7)
PD163332: POL (biochemical pActivity 8.7)
E-EBU-dM: POL (biochemical pActivity 8.8)
GW-4751: POL (biochemical pActivity 8.82)
KNI-727: POL (biochemical pActivity 8.85)
PD004694: POL (biochemical pActivity 8.86)
MIV-150: POL (biochemical pActivity 8.91)
Inhibitor Bea409: POL (biochemical pActivity 8.92)
PT-104: POL (biochemical pActivity 9.0)
PD005686: POL (biochemical pActivity 9.0; cellular pActivity 9.0)
U-103017: POL (biochemical pActivity 9.1); GAG-POL (biochemical pActivity 9.1)
ICX5600010: POL (biochemical pActivity 9.22)
SB-206343: POL (biochemical pActivity 9.22)
MK-6186: POL (biochemical pActivity 9.23); GAG-POL (inhibitor)
PPL-100: POL (biochemical pActivity 9.3); GAG-POL (inhibitor)
L-689502: POL (biochemical pActivity 9.35)
AMPRENAVIR: POL (biochemical pActivity 9.4); GAG-POL (biochemical pActivity 9.18)
